# ccnd1

Organism: Danio rerio
Source: FishEnrichr library GO Biological Process 2018
Set type: genes annotated to a Gene Ontology biological process

Genes (23):
- lepr (leptin receptor)
- egr1 (early growth response 1)
- lmo4a (LIM domain only 4a)
- mib1 (MIB E3 ubiquitin protein ligase 1)
- cep290 (centrosomal protein 290)
- myf5 (myogenic factor 5)
- inpp5kb (inositol polyphosphate-5-phosphatase Kb)
- pitx3 (paired-like homeodomain 3)
- ndr1 (nodal-related 1)
- pitx2 (paired-like homeodomain 2)
- paics (phosphoribosylaminoimidazole carboxylase, phosphoribosylaminoimidazole succinocarboxamide synthetase)
- irx1a (iroquois homeobox 1a)
- lepa (leptin a)
- bicdl1 (BICD family like cargo adaptor 1)
- thrb (thyroid hormone receptor beta)
- inpp5ka (inositol polyphosphate-5-phosphatase Ka)
- eif3ea (eukaryotic translation initiation factor 3, subunit E, a)
- stk3 (serine/threonine kinase 3 (STE20 homolog, yeast))
- gpatch3 (G-patch domain containing 3)
- fzd5 (frizzled class receptor 5)
- ptch2 (patched 2)
- smo (smoothened, frizzled class receptor)
- eftud2 (elongation factor Tu GTP binding domain containing 2)
